Organism: Homo sapiens
Source: Enrichr library Rummagene signatures
Set type: gene sets mined from supplementary tables of open-access papers
Resource: https://rummagene.com/

Labelled up (15):
EIF4G3, NOLC1, ARFGAP2, EIF4G2, BRD4, SSRP1, MAP7D1, CLSPN, MARCKSL1, GBF1, SRSF11, YAP1, NEDD4L, ABCF1, EPB41L3

Gene set: PMC4352040-pgen.1005056.s015.xlsx-common Regulat PVR Ins Table S7-Hsu Up Insulin
Study: PMC4352040
